GO term: protein insertion into mitochondrial inner membrane
Species: Candida tropicalis MYA-3404
Database: Gene Ontology annotations
Description: The processes mediating the insertion of proteins into the mitochondrial inner membrane. Mitochondrial inner membrane proteins can get inserted from the cytosol, by crossing the outer membrane and being guided by an inner membrane translocase complex into their final destination in the inner membrane. Some proteins present in the intermembrane space can get inserted into the inner mitochondrial membrane. Finally, some proteins are inserted into the inner membrane from the matrix side of the membrane.
Identifier: GO:0045039
Synonyms: mitochondrial inner membrane protein import; protein import into mitochondrial inner membrane; protein transport into mitochondrial inner membrane
Parent terms: is a inner mitochondrial membrane organization; is a mitochondrial protein import pathway
Aspect: biological process
Evidence codes: IEA electronic annotation

Genes annotated directly: acts upstream of or within, IEA (5):
TIM12, TIM8, TIM10, TIM9, TIM13
